Organism: Rattus norvegicus
Source: miEAA, miRWalk GO mature

microRNAs (4):
rno-miR-1-3p, rno-miR-25-3p, rno-miR-494-3p, rno-miR-92b-3p

microRNA set: GO0016324 apical plasma membrane
